microRNA set: Neuroglia
Species: Homo sapiens
Database: miEAA, miRWalk Organs mature

microRNAs (1):
- hsa-miR-125b-5p
